# Arp2/3 complex-mediated actin nucleation (GO:0034314)

Organism: Drosophila melanogaster
Source: FlyEnrichr library GO Biological Process 2018
Set type: genes annotated to a Gene Ontology biological process

Genes (11):
Arp3 Arpc2 Arp2 Arpc5 Arpc3B Arpc3A Arpc1 SCAR WASp wash Arpc4
